mucocutaneous lymph node syndrome
Homo sapiens, Harmonizome dataset GAD Gene-Disease Associations

A lymphadenitis characterized by swelling of cervical lymph nodes in infants and young children and inflammation of medium-sized blood vessels located_in body, has_symptom fever, has_symptom congestion of ocular conjunctivae, has_symptom reddening of lips, has_symptom reddening of oral cavity, has_symptom protuberance of tongue papillae and has_symptom edema of extremities. (Human Disease Ontology, DOID_13378)

Set type: disease
Association: gene-disease associations curated from genetic association studies
Measurement: genetic association by data aggregation from genome-wide association and other genetic association studies

Genes (46):
ZFHX3 ACE IL1B MMP12 TCP1 IL18 MMP7 CXCR2 IL6 LNX1 PELI1 VEGFA CAMK2D TECRL PPP1R14C CCR3 TGFB1 CXCL8 NAALADL2 CSMD1 CX3CR1 MIA HLA-B CASP3 IL4
IL1RN MMP3 IL1A TNF ITPKC HLA-A BTBD1 PPM1L CENPU CCR5 IL10 MMP11 FCGR2A MBL2 CCL3L1 MED30 COQ8B CCR2 MMP26 HLA-C HLA-DRB1
